Organism: Homo sapiens
Source: Probes & Drugs

Targets (5):
- LMNA (lamin A/C): biochemical pActivity 5.3
- MEN1 (menin 1): biochemical pActivity 4.85
- HTT (huntingtin): biochemical pActivity 5.4
- KMT2A (lysine methyltransferase 2A): biochemical pActivity 4.85
- L3MBTL1 (L3MBTL histone methyl-lysine binding protein 1): biochemical pActivity 5.35

Compound: PD228800
